Set: TG(18:4(6Z,9Z,12Z,15Z)/22:4(7Z,10Z,13Z,16Z)/20:5(5Z,8Z,11Z,14Z,17Z))
Species: Homo sapiens
Database: Harmonizome dataset HMDB Metabolites of Enzymes
Link: http://www.hmdb.ca/metabolites/HMDB55485
Set type: metabolite
Association: protein-metabolite associations by manual literature curation
Measurement: association by literature curation

Genes (34):
- APOA1 (apolipoprotein A1)
- APOA4 (apolipoprotein A4)
- APOA5 (apolipoprotein A5)
- APOB (apolipoprotein B)
- APOC3 (apolipoprotein C3)
- APOE (apolipoprotein E)
- CD36 (CD36 molecule (CD36 blood group))
- CEL (carboxyl ester lipase)
- CES1 (carboxylesterase 1)
- CETP (cholesteryl ester transfer protein)
- CPT1A (carnitine palmitoyltransferase 1A)
- CPT1B (carnitine palmitoyltransferase 1B)
- CPT2 (carnitine palmitoyltransferase 2)
- DGAT1 (diacylglycerol O-acyltransferase 1)
- DGAT2 (diacylglycerol O-acyltransferase 2)
- LIPA (lipase A, lysosomal acid type)
- LIPC (lipase C, hepatic type)
- LIPE (lipase E, hormone sensitive type)
- LIPF (lipase F, gastric type)
- LIPG (lipase G, endothelial type)
- LPL (lipoprotein lipase)
- MGLL (monoglyceride lipase)
- MOGAT1 (monoacylglycerol O-acyltransferase 1)
- MOGAT2 (monoacylglycerol O-acyltransferase 2)
- MOGAT3 (monoacylglycerol O-acyltransferase 3)
- MTTP (microsomal triglyceride transfer protein)
- P4HB (prolyl 4-hydroxylase subunit beta)
- PLB1 (phospholipase B1)
- PNLIP (pancreatic lipase)
- PNLIPRP1 (pancreatic lipase related protein 1)
- PNLIPRP2 (pancreatic lipase related protein 2 (gene/pseudogene))
- PNPLA3 (patatin like domain 3, 1-acylglycerol-3-phosphate O-acyltransferase)
- PNPLA4 (patatin like domain 4, phospholipase and triacylglycerol lipase)
- SLC27A1 (solute carrier family 27 member 1)
